EP400P1 (Homo sapiens): relations recorded in curated interaction databases

EP400P1 interacts with APP (BioGRID) [PMID 21832049]; BRD8 (BioGRID) [PMID 31753913, 33961781]; CEP76 (BioGRID) [PMID 25416956]; ESR2 (BioGRID) [PMID 29509190]; FBXO7 (BioGRID) [PMID 27503909]; HNRNPL (BioGRID) [PMID 28611215]; KDM5C (BioGRID) [PMID 33961781]; MORF4L1 (IntAct/BioGRID) [PMID 26186194, 28514442, 33961781]; MORF4L2 (IntAct/BioGRID) [PMID 28514442, 33961781]; MRGBP (IntAct/BioGRID) [PMID 28514442, 33961781]; PEX5 (BioGRID) [PMID 25416956]; PKM (IntAct) [PMID 24606918]; TBC1D9B (BioGRID) [PMID 33961781]; TUBA3C (BioGRID) [PMID 33961781].